microRNA set: P02737 Cysteine biosynthesis
Species: Homo sapiens
Database: miEAA, miRWalk Pathways mature

microRNAs (7):
- hsa-miR-106b-3p
- hsa-miR-149-5p
- hsa-miR-615-3p
- hsa-miR-193b-3p
- hsa-miR-92a-3p
- hsa-miR-324-5p
- hsa-miR-652-3p
